Organism: Homo sapiens
Source: Enrichr library PFOCR Pathways 2023
Set type: genes read from a pathway figure of a published paper
Resource: https://pfocr.wikipathways.org/

Genes (9):
- IGF1 (insulin like growth factor 1)
- IL6R (interleukin 6 receptor)
- IRS1 (insulin receptor substrate 1)
- JAK2 (Janus kinase 2)
- PDK1 (pyruvate dehydrogenase kinase 1)
- SMAD2 (SMAD family member 2)
- SMAD3 (SMAD family member 3)
- STAT3 (signal transducer and activator of transcription 3)
- TNF (tumor necrosis factor)

Gene list: PMC5928215 F1
Study: PMC5928215
